Organism: Saccharomyces cerevisiae S288C
Source: Gene Ontology annotations
Aspect: biological process
Evidence codes: IMP mutant phenotype

Genes annotated directly (1):
- DSE1 (Dse1p): involved in, IMP PMID:19820940

Further genes annotated to more specific terms (2):
AKR1, PPQ1

GO term: regulation of pheromone response MAPK cascade
Any process that modulates the frequency, rate or extent of a pheromone response MAPK cascade.
Identifier: GO:0180039
Parent terms: is a regulation of MAPK cascade
Regulates: regulates pheromone response MAPK cascade
Child terms with annotated genes: negative regulation of pheromone response MAPK cascade (2)
